Compound: CASPOFUNGIN
Species: Homo sapiens
Database: Probes & Drugs

Targets (15):
- ADRA1A (adrenoceptor alpha 1A): cellular pActivity 4.88
- ABCG2 (ATP binding cassette subfamily G member 2 (JR blood group)): biochemical pActivity 5.22
- PGR (progesterone receptor): biochemical pActivity 5.24
- SLC6A3 (solute carrier family 6 member 3): biochemical pActivity 5.38
- SLC6A2 (solute carrier family 6 member 2): biochemical pActivity 5.3
- DRD1 (dopamine receptor D1): biochemical pActivity 5.05
- ESR1 (estrogen receptor 1): biochemical pActivity 4.64
- CHRM2 (cholinergic receptor muscarinic 2): biochemical pActivity 4.97
- OPRM1 (opioid receptor mu 1): biochemical pActivity 5.29
- GSC2 (goosecoid homeobox 2): modulator
- PTGS1 (prostaglandin-endoperoxide synthase 1): biochemical pActivity 5.37
- CAFKS1: biochemical pActivity 9.62
- CHRM1 (cholinergic receptor muscarinic 1): cellular pActivity 4.8
- GSC (goosecoid homeobox): inhibitor; drug target
- ADORA3 (adenosine A3 receptor): biochemical pActivity 4.95
